# negative regulation of viral process (GO:0048525)

Organism: Mus musculus
Source: miEAA, GO Annotations indirect mature

microRNAs (11):
mmu-miR-466f-5p, mmu-miR-466k, mmu-miR-466i-5p, mmu-miR-466f, mmu-miR-466q, mmu-miR-466d-5p, mmu-miR-466j, mmu-miR-669m-5p, mmu-miR-466h-5p, mmu-miR-466m-5p, mmu-miR-466n-5p
